# C-4 methylsterol oxidase activity

Organism: Aspergillus nidulans FGSC A4
Source: Gene Ontology annotations
Aspect: molecular function
Evidence codes: IBA biological aspect of ancestor

Catalysis of the reaction: 4,4-dimethyl-5alpha-cholest-7-en-3beta-ol + 6 Fe(II)-[cytochrome b5] + 5 H+ + 3 O2 = 4alpha-carboxy-4beta-methyl-5alpha-cholest-7-ene-3beta-ol + 6 Fe(III)-[cytochrome b5] + 4 H2O.

Genes annotated directly: enables, IBA (5):
ANIA_00949 ANIA_02830 ANIA_06973 ANIA_08907 ANIA_09275

Identifier: GO:0000254
Synonyms: 4-methylsterol oxidase activity
Parent terms: is a oxidoreductase activity, acting on paired donors, with incorporation or reduction of molecular oxygen, another compound as one donor, and incorporation of one atom of oxygen
